GO term: RNA polymerase I complex
Species: Danio rerio
Database: Gene Ontology annotations
Description: RNA polymerase I, one of three nuclear DNA-directed RNA polymerases found in all eukaryotes, is a multisubunit complex; typically it produces rRNAs. Two large subunits comprise the most conserved portion including the catalytic site and share similarity with other eukaryotic and bacterial multisubunit RNA polymerases. The remainder of the complex is composed of smaller subunits (generally ten or more), some of which are also found in RNA polymerase III and others of which are also found in RNA polymerases II and III. Although the core is competent to mediate ribonucleic acid synthesis, it requires additional factors to select the appropriate template.
Identifier: GO:0005736
Synonyms: DNA-directed RNA polymerase I complex
Parent terms: is a DNA-directed RNA polymerase complex; is a nuclear protein-containing complex; part of nucleolus
Aspect: cellular component
Evidence codes: IBA biological aspect of ancestor; IEA electronic annotation

Genes annotated directly (4):
- polr1d (RNA polymerase I and III subunit D): part of, IBA
- polr1a (RNA polymerase I subunit A): part of, IEA
- polr1f (RNA polymerase I subunit F): part of, IBA
- polr2k (RNA polymerase II, I and III subunit K): part of, IBA
